Organism: Homo sapiens
Source: miEAA, GO Annotations indirect mature

microRNAs (377):
hsa-let-7a-2-3p, hsa-let-7c-3p, hsa-let-7c-5p, hsa-let-7f-5p, hsa-let-7g-3p, hsa-miR-1-3p, hsa-miR-100-5p, hsa-miR-103a-3p, hsa-miR-106a-3p, hsa-miR-106b-5p, hsa-miR-1193, hsa-miR-1207-5p, hsa-miR-1208, hsa-miR-122-5p, hsa-miR-1227-3p, hsa-miR-122b-3p, hsa-miR-1237-5p, hsa-miR-1244, hsa-miR-1245b-5p, hsa-miR-1246, hsa-miR-1250-3p, hsa-miR-1253, hsa-miR-1261, hsa-miR-1262, hsa-miR-1266-5p,
hsa-miR-1276, hsa-miR-1279, hsa-miR-1285-5p, hsa-miR-129-5p, hsa-miR-1290, hsa-miR-1304-5p, hsa-miR-1305, hsa-miR-130a-3p, hsa-miR-130b-3p, hsa-miR-1324, hsa-miR-133a-3p, hsa-miR-133b, hsa-miR-142-3p, hsa-miR-142-5p, hsa-miR-143-3p, hsa-miR-1468-3p, hsa-miR-146a-5p, hsa-miR-147a, hsa-miR-1538, hsa-miR-15a-5p, hsa-miR-15b-5p, hsa-miR-16-5p, hsa-miR-17-5p, hsa-miR-1827, hsa-miR-185-5p,
hsa-miR-1908-5p, hsa-miR-1909-3p, hsa-miR-1911-5p, hsa-miR-1914-3p, hsa-miR-1915-5p, hsa-miR-192-5p, hsa-miR-193a-3p, hsa-miR-193b-3p, hsa-miR-195-5p, hsa-miR-196a-5p, hsa-miR-196b-5p, hsa-miR-1972, hsa-miR-19a-3p, hsa-miR-19a-5p, hsa-miR-19b-1-5p, hsa-miR-19b-2-5p, hsa-miR-19b-3p, hsa-miR-204-3p, hsa-miR-206, hsa-miR-20a-5p, hsa-miR-21-3p, hsa-miR-21-5p, hsa-miR-211-3p, hsa-miR-216a-5p, hsa-miR-217-5p,
hsa-miR-22-3p, hsa-miR-25-3p, hsa-miR-2681-5p, hsa-miR-26a-5p, hsa-miR-26b-5p, hsa-miR-27b-3p, hsa-miR-29a-3p, hsa-miR-29b-3p, hsa-miR-29c-3p, hsa-miR-301a-3p, hsa-miR-301b-3p, hsa-miR-302c-5p, hsa-miR-30a-5p, hsa-miR-30b-5p, hsa-miR-30c-5p, hsa-miR-30d-5p, hsa-miR-30e-5p, hsa-miR-3123, hsa-miR-3136-5p, hsa-miR-3142, hsa-miR-3148, hsa-miR-3163, hsa-miR-3167, hsa-miR-3184-5p, hsa-miR-3185,
hsa-miR-3190-5p, hsa-miR-32-5p, hsa-miR-320a-3p, hsa-miR-324-5p, hsa-miR-329-3p, hsa-miR-329-5p, hsa-miR-331-3p, hsa-miR-335-5p, hsa-miR-33a-3p, hsa-miR-340-5p, hsa-miR-342-3p, hsa-miR-3613-3p, hsa-miR-3616-3p, hsa-miR-3616-5p, hsa-miR-3617-5p, hsa-miR-362-3p, hsa-miR-3622a-5p, hsa-miR-3622b-5p, hsa-miR-3652, hsa-miR-3659, hsa-miR-365a-3p, hsa-miR-3664-3p, hsa-miR-3665, hsa-miR-3666, hsa-miR-3675-3p,
hsa-miR-3680-3p, hsa-miR-369-3p, hsa-miR-374b-3p, hsa-miR-374c-5p, hsa-miR-376a-3p, hsa-miR-377-3p, hsa-miR-382-3p, hsa-miR-382-5p, hsa-miR-3911, hsa-miR-3925-5p, hsa-miR-3926, hsa-miR-3941, hsa-miR-3973, hsa-miR-3978, hsa-miR-423-5p, hsa-miR-424-5p, hsa-miR-4253, hsa-miR-4260, hsa-miR-4269, hsa-miR-4270, hsa-miR-4280, hsa-miR-4295, hsa-miR-4304, hsa-miR-4306, hsa-miR-4311,
hsa-miR-432-3p, hsa-miR-4321, hsa-miR-4428, hsa-miR-4430, hsa-miR-4433a-3p, hsa-miR-4439, hsa-miR-4441, hsa-miR-4453, hsa-miR-4464, hsa-miR-4488, hsa-miR-4493, hsa-miR-4505, hsa-miR-450b-5p, hsa-miR-4514, hsa-miR-4518, hsa-miR-4524a-5p, hsa-miR-4524b-5p, hsa-miR-4530, hsa-miR-4538, hsa-miR-454-3p, hsa-miR-4639-5p, hsa-miR-4644, hsa-miR-4646-5p, hsa-miR-4649-5p, hsa-miR-4650-5p,
hsa-miR-4659a-3p, hsa-miR-4659b-3p, hsa-miR-4662a-3p, hsa-miR-4668-5p, hsa-miR-4671-3p, hsa-miR-4678, hsa-miR-4684-5p, hsa-miR-4688, hsa-miR-4692, hsa-miR-4693-3p, hsa-miR-4696, hsa-miR-4697-5p, hsa-miR-4699-3p, hsa-miR-4701-3p, hsa-miR-4708-5p, hsa-miR-4709-3p, hsa-miR-4710, hsa-miR-4711-5p, hsa-miR-4729, hsa-miR-4731-3p, hsa-miR-4733-3p, hsa-miR-4736, hsa-miR-4742-3p, hsa-miR-4745-3p, hsa-miR-4747-3p,
hsa-miR-4747-5p, hsa-miR-4748, hsa-miR-4760-3p, hsa-miR-4763-3p, hsa-miR-4768-3p, hsa-miR-4770, hsa-miR-4773, hsa-miR-4775, hsa-miR-4777-5p, hsa-miR-4781-5p, hsa-miR-4783-5p, hsa-miR-4789-3p, hsa-miR-4795-5p, hsa-miR-4801, hsa-miR-4802-3p, hsa-miR-486-3p, hsa-miR-490-5p, hsa-miR-493-3p, hsa-miR-493-5p, hsa-miR-495-5p, hsa-miR-497-5p, hsa-miR-499a-3p, hsa-miR-499b-3p, hsa-miR-502-5p, hsa-miR-503-5p,
hsa-miR-507, hsa-miR-510-5p, hsa-miR-511-3p, hsa-miR-5187-5p, hsa-miR-518d-5p, hsa-miR-518e-5p, hsa-miR-518f-5p, hsa-miR-5192, hsa-miR-5194, hsa-miR-5196-5p, hsa-miR-5197-3p, hsa-miR-519a-5p, hsa-miR-519b-5p, hsa-miR-519c-5p, hsa-miR-519d-3p, hsa-miR-520c-5p, hsa-miR-520g-3p, hsa-miR-520g-5p, hsa-miR-522-5p, hsa-miR-523-5p, hsa-miR-526a-5p, hsa-miR-539-5p, hsa-miR-541-3p, hsa-miR-544a, hsa-miR-545-3p,
hsa-miR-548a-3p, hsa-miR-548ag, hsa-miR-548ai, hsa-miR-548aj-5p, hsa-miR-548an, hsa-miR-548ar-3p, hsa-miR-548aw, hsa-miR-548az-3p, hsa-miR-548ba, hsa-miR-548c-3p, hsa-miR-548e-3p, hsa-miR-548f-3p, hsa-miR-548f-5p, hsa-miR-548g-5p, hsa-miR-548x-5p, hsa-miR-550b-2-5p, hsa-miR-555, hsa-miR-557, hsa-miR-5580-3p, hsa-miR-5582-3p, hsa-miR-5589-3p, hsa-miR-5589-5p, hsa-miR-5590-3p, hsa-miR-5590-5p, hsa-miR-564,
hsa-miR-5682, hsa-miR-5696, hsa-miR-570-3p, hsa-miR-570-5p, hsa-miR-5700, hsa-miR-573, hsa-miR-574-5p, hsa-miR-5787, hsa-miR-579-3p, hsa-miR-583, hsa-miR-585-5p, hsa-miR-586, hsa-miR-589-3p, hsa-miR-590-5p, hsa-miR-595, hsa-miR-598-3p, hsa-miR-603, hsa-miR-6077, hsa-miR-6079, hsa-miR-6088, hsa-miR-6124, hsa-miR-6126, hsa-miR-613, hsa-miR-615-3p, hsa-miR-619-3p,
hsa-miR-625-5p, hsa-miR-634, hsa-miR-641, hsa-miR-644a, hsa-miR-646, hsa-miR-647, hsa-miR-648, hsa-miR-6505-5p, hsa-miR-6511b-5p, hsa-miR-653-5p, hsa-miR-654-5p, hsa-miR-655-3p, hsa-miR-663a, hsa-miR-663b, hsa-miR-664a-3p, hsa-miR-664b-3p, hsa-miR-6715b-5p, hsa-miR-6721-5p, hsa-miR-6722-3p, hsa-miR-6728-5p, hsa-miR-6729-5p, hsa-miR-6734-5p, hsa-miR-6735-3p, hsa-miR-6736-5p, hsa-miR-6738-5p,
hsa-miR-6743-5p, hsa-miR-6754-5p, hsa-miR-6760-3p, hsa-miR-6760-5p, hsa-miR-6765-5p, hsa-miR-6768-5p, hsa-miR-6771-3p, hsa-miR-6776-5p, hsa-miR-6787-5p, hsa-miR-6792-5p, hsa-miR-6795-5p, hsa-miR-6808-5p, hsa-miR-6811-5p, hsa-miR-6820-5p, hsa-miR-6838-5p, hsa-miR-6841-3p, hsa-miR-6842-3p, hsa-miR-6846-5p, hsa-miR-6848-5p, hsa-miR-6862-5p, hsa-miR-6867-5p, hsa-miR-6871-3p, hsa-miR-6873-5p, hsa-miR-6881-5p, hsa-miR-6882-5p,
hsa-miR-6887-5p, hsa-miR-6893-5p, hsa-miR-7-5p, hsa-miR-7108-5p, hsa-miR-7112-3p, hsa-miR-744-5p, hsa-miR-766-5p, hsa-miR-7849-3p, hsa-miR-7851-3p, hsa-miR-7855-5p, hsa-miR-7856-5p, hsa-miR-8055, hsa-miR-8485, hsa-miR-876-5p, hsa-miR-877-3p, hsa-miR-889-5p, hsa-miR-890, hsa-miR-891b, hsa-miR-92a-3p, hsa-miR-92b-3p, hsa-miR-93-5p, hsa-miR-935, hsa-miR-940, hsa-miR-943, hsa-miR-9500,
hsa-miR-96-3p, hsa-miR-98-5p

microRNA set: regulation of cardiac muscle contraction (GO:0055117)
